UGT1A7 (Homo sapiens): relations recorded in curated interaction databases

UGT1A7 interacts with ABHD12 (BioGRID) [PMID 33961781]; ADAM10 (BioGRID) [PMID 33961781]; ADGRG6 (BioGRID) [PMID 33961781]; APLP2 (BioGRID) [PMID 33961781]; ARL10 (BioGRID) [PMID 33961781]; B3GNT2 (BioGRID) [PMID 33961781]; CD320 (BioGRID) [PMID 33961781]; CERK (BioGRID) [PMID 33961781]; CIT (BioGRID) [PMID 31586073]; CLGN (BioGRID) [PMID 33961781]; CNPY3 (BioGRID) [PMID 33961781]; CYP19A1 (BioGRID) [PMID 33961781]; DGCR2 (BioGRID) [PMID 33961781]; DNAJC16 (BioGRID) [PMID 33961781]; ECE1 (BioGRID) [PMID 33961781]; ESYT1 (BioGRID) [PMID 33961781]; EXT2 (BioGRID) [PMID 33961781]; FGFR1 (BioGRID) [PMID 33961781]; FUT1 (BioGRID) [PMID 33961781]; FZD6 (BioGRID) [PMID 33961781]; GLB1L2 (BioGRID) [PMID 33961781]; GPX8 (BioGRID) [PMID 33961781]; HLA-A (BioGRID) [PMID 33961781]; HLA-DQB1 (BioGRID) [PMID 33961781]; HLA-DRB1 (BioGRID) [PMID 33961781].
UGT1A7 interacts with HLA-E (BioGRID) [PMID 33961781]; HLA-F (BioGRID) [PMID 33961781]; ITFG1 (BioGRID) [PMID 33961781]; ITGA2 (BioGRID) [PMID 33961781]; ITM2B (BioGRID) [PMID 33961781]; LMAN2L (BioGRID) [PMID 33961781]; LMF1 (BioGRID) [PMID 33961781]; MAGT1 (BioGRID) [PMID 33961781]; MAN2A2 (BioGRID) [PMID 33961781]; MFGE8 (BioGRID) [PMID 33961781]; MR1 (BioGRID) [PMID 33961781]; MTARC1 (BioGRID) [PMID 33961781]; NLGN2 (BioGRID) [PMID 33961781]; PBXIP1 (BioGRID) [PMID 33961781]; PGAP4 (BioGRID) [PMID 33961781]; PRKCE (IntAct) [PMID 18556656]; PTPRS (BioGRID) [PMID 33961781]; ROR2 (BioGRID) [PMID 33961781]; RTL9 (BioGRID) [PMID 33961781]; SCNN1A (BioGRID) [PMID 33961781]; SEL1L3 (BioGRID) [PMID 33961781]; SRC (BioGRID) [PMID 33961781]; ST14 (BioGRID) [PMID 33961781]; STIM1 (BioGRID) [PMID 33961781]; SUN2 (BioGRID) [PMID 33961781].
UGT1A7 interacts with SUSD2 (BioGRID) [PMID 33961781]; TMEM59 (BioGRID) [PMID 33961781]; TMX1 (BioGRID) [PMID 33961781]; TMX3 (BioGRID) [PMID 33961781]; UGT1A1 (IntAct) [PMID 20610558]; UGT1A10 (IntAct/BioGRID) [PMID 20610558, 26186194, 28514442, 33961781]; UGT1A3 (IntAct) [PMID 20610558]; UGT1A4 (IntAct) [PMID 20610558]; UGT1A6 (IntAct) [PMID 20610558]; UGT1A8 (IntAct/BioGRID) [PMID 20610558, 33961781]; UGT1A9 (IntAct/BioGRID) [PMID 20610558, 28514442, 33961781]; UGT2B7 (IntAct) [PMID 24366439].